Organism: Rattus norvegicus
Source: Rat Genome Database, Mammalian Phenotype annotations

Genes whose perturbation gives this phenotype (12):
- Bmal1 (basic helix-loop-helix ARNT like 1): PMID:32306766
- C3 (complement C3): PMID:30256128
- Cd247 (Cd247 molecule): PMID:24343121
- Cd36 (CD36 molecule): PMID:22128087
- Clcn6 (Cl-/H+ antiporter 6): PMID:24006081
- Gper1 (G protein-coupled estrogen receptor 1): PMID:30354811
- Hvcn1 (hydrogen voltage-gated channel 1): PMID:24935944
- Mc4r (melanocortin 4 receptor): PMID:24400148
- Nox4 (NADPH oxidase 4): PMID:26644237
- P2rx7 (purinergic receptor P2X 7): PMID:31630543
- Rarres2 (retinoic acid receptor responder 2): PMID:29906243
- Ren (renin): PMID:21242461

Phenotype: decreased mean systemic arterial blood pressure
decrease in the average arterial pressure during a single cardiac cycle
Identifier: MP:0004876
Synonyms: decreased MAP; decreased mean arterial pressure; reduced MAP; reduced mean arterial blood pressure; reduced mean arterial pressure
Parent terms: is a decreased systemic arterial blood pressure
